Set: LINC01780
Species: Homo sapiens
Database: Enrichr library lncHUB lncRNA Co-Expression
Set type: genes whose expression correlates most with the named gene across public RNA-seq samples
Resource: https://amp.pharm.mssm.edu/lnchub/

Genes (100):
A1BG, ABCC6, ABCG5, ABCG8, ACAA1, ACBD4, ACMSD, ACSM5, ADH1A, ADH4, ADH6, AFM, AGMO, AGXT, AMBP, AMT, ANGPTL3, APOC1, APOC3, APOC4, APOH, APOM, AQP9, ASPDH, BPHL,
C8A, CA5A, CCL16, CGREF1, CLDN14, CLYBL, CPB2, CPN2, CYP4A11, CYP4A22, CYP4F2, CYP8B1, DAO, DCXR, DEPDC7, DLEC1, DPYS, EHHADH, F11, F12, FAH, FTCD, FUOM, GAMT, GCKR,
GLYAT, GLYCTK, GRHPR, HAAO, HAGH, HAO1, HAO2, HGD, HMGCL, HYAL1, IL27, ITIH1, KHK, KLKB1, LECT2, MASP2, MAT1A, MLXIPL, MST1, NR1I3, OTC, PAH, PCK2, PCYT2, PECR,
PIPOX, PLA2G12B, PLG, PON1, PROC, PRODH2, PROZ, PXMP2, RBP4, RDH16, RGN, RIDA, RTP3, SARDH, SERPINA4, SERPINC1, SERPIND1, SLC27A5, SLC2A2, SMLR1, TCP10L, TEX56P, TMEM82, UGT2B10, UPB1
